Organism: Homo sapiens
Source: DSigDB
Evidence: PubChem bioassay activity

Targets (27):
- ATXN2 (ataxin 2): Potency 39.8107 uM
- AR (androgen receptor): Potency 23.515 uM; Potency 44.6684 uM; Potency 60.1373 uM
- HSP90AA1 (heat shock protein 90 alpha family class A member 1): AC50_uM 2.685 uM
- ADAM10 (ADAM metallopeptidase domain 10)
- HCRTR1 (hypocretin receptor 1)
- ADAM17 (ADAM metallopeptidase domain 17)
- MDM2 (MDM2 proto-oncogene)
- KCNH2 (potassium voltage-gated channel subfamily H member 2): Potency 17.7828 uM; Potency 28.1838 uM
- TAAR1 (trace amine associated receptor 1)
- GLP1R (glucagon like peptide 1 receptor): Potency 4.4668 uM
- MAPT (microtubule associated protein tau)
- NFE2L2 (NFE2 like bZIP transcription factor 2): Ratio Potency (uM) 10.4081 uM; Ratio Potency (uM) 16.949 uM; Potency 66.8242 uM
- CYP19A1 (cytochrome P450 family 19 subfamily A member 1): Potency 26.8623 uM; Potency 52.164 uM
- MDM4 (MDM4 regulator of p53)
- HSD17B4 (hydroxysteroid 17-beta dehydrogenase 4)
- FASN (fatty acid synthase)
- TDP1 (tyrosyl-DNA phosphodiesterase 1): Potency 16.3601 uM; Potency 18.3564 uM
- PECR (peroxisomal trans-2-enoyl-CoA reductase)
- NR3C1 (nuclear receptor subfamily 3 group C member 1): Potency 39.8107 uM
- NR1I2 (nuclear receptor subfamily 1 group I member 2): Potency 15.8489 uM
- ESR1 (estrogen receptor 1): Potency 3.3818 uM; Ratio Potency (uM) 6.2983 uM; Potency 6.8043 uM; Potency 7.9433 uM
- PPARD (peroxisome proliferator activated receptor delta): Ratio Potency (uM) 55.6264 uM
- CYP3A4 (cytochrome P450 family 3 subfamily A member 4): Potency 10.0 uM; Potency 15.8489 uM
- DRD1 (dopamine receptor D1)
- GNA15 (G protein subunit alpha 15)
- VDR (vitamin D receptor): Potency 39.8107 uM; Potency 54.0482 uM
- PPARG (peroxisome proliferator activated receptor gamma): Potency 44.6684 uM

Compound: chlordecone
